Organism: Homo sapiens
Source: GenCC gene-disease validity submissions

Genes (1):
- FGF20 (fibroblast growth factor 20): limited (autosomal recessive, Labcorp Genetics (formerly Invitae)) PMID:22698282; moderate (autosomal recessive, PanelApp Australia) PMID:22698282

Disease: renal hypodysplasia/aplasia 2
Identifier: MONDO:0014319
